Organism: Homo sapiens
Source: Harmonizome dataset GeneRIF Biological Term Annotations
Set type: biological term
Association: gene-biological term associations from literature-supported statements describing functions of genes
Measurement: association by literature curation

Genes (34):
ACP5, ADIPOR1, ADIPOR2, AMH, AQP4, AREG, BGLAP, CSF1, CSF3, CXCL8, CYP19A1, DCN, EREG, ESR2, FMR1, FSHR, GDF9, GJA4, KDR, KISS1, KISS1R, NR5A2, NRIP1, OVGP1, PAEP,
PROP1, PTGS2, RGS5, RXFP1, SMAD4, STAR, TIMP3, TNFAIP6, VEGFA

Gene set: ovulation
The release of a mature ovum/oocyte from an ovary. (Gene Ontology, GO_0030728)
